Organism: Arabidopsis thaliana
Source: Gene Ontology annotations (part 2 of 2)
Aspect: cellular component
Evidence codes: HDA high-throughput direct assay; IBA biological aspect of ancestor; IDA direct assay; IEA electronic annotation; IMP mutant phenotype; IPI physical interaction; ISS sequence or structural similarity

Genes annotated directly, continued:
- emb1138: located in, HDA PMID:20061580; IDA PMID:40000658; IEA
- emb1211: located in, HDA PMID:12938931; HDA PMID:20061580
- EMB1241: located in, IDA PMID:30927692
- emb1473: located in, HDA PMID:20061580
- emb2004: located in, HDA PMID:12766230; HDA PMID:12938931; HDA PMID:20061580
- EMB2083: located in, HDA PMID:12938931; HDA PMID:20061580; IDA PMID:30309901
- emb2184: located in, HDA PMID:12938931
- emb2394: located in, HDA PMID:12938931; HDA PMID:20061580
- emb2458: colocalizes with, IDA PMID:30137570 | located in, HDA PMID:12938931; HDA PMID:20061580
- emb2726: located in, HDA PMID:12938931
- emb2737: located in, HDA PMID:20061580
- EMB3003: located in, HDA PMID:12938931
- EMB3105: located in, HDA PMID:12938931
- EMB3119: located in, HDA PMID:12938931
- EMB3126: located in, HDA PMID:20061580
- EMB3136: located in, HDA PMID:20061580
- EMB3137: located in, HDA PMID:12938931
- EMB3144: located in, HDA PMID:12938931; HDA PMID:20061580
- ENH1: located in, HDA PMID:12938931
- ERD1: located in, HDA PMID:12938931; HDA PMID:20061580
- ERD2: located in, HDA PMID:12938931
- ERD4: located in, HDA PMID:12938931
- ESM1: located in, HDA PMID:12938931
- ETG1: located in, HDA PMID:12938931
- FAD6: located in, HDA PMID:12766230; HDA PMID:12938931; HDA PMID:20061580
- FAD7: located in, HDA PMID:12766230; HDA PMID:12938931; HDA PMID:20061580
- FAD8: located in, HDA PMID:12938931
- FAP1: located in, HDA PMID:12938931; HDA PMID:20061580
- FBA1: located in, HDA PMID:12938931
- FBA2: located in, HDA PMID:12766230
- FER3: located in, HDA PMID:12938931
- FER4: located in, HDA PMID:12938931
- FIB4 (Plastid-lipid associated protein PAP / fibrillin family protein): located in, HDA PMID:20061580
- FLU: located in, IDA PMID:11606728; HDA PMID:12938931
- FNR1: located in, HDA PMID:12766230; HDA PMID:12938931
- FOLT1: is active in, IBA | located in, IDA PMID:16055441
- FSD1: located in, HDA PMID:12766230
- FTSH1: located in, HDA PMID:20061580
- FTSH11: located in, HDA PMID:20061580
- FTSH12: located in, HDA PMID:20061580
- ftsh7: located in, HDA PMID:12766230; HDA PMID:20061580
- FTSH8: located in, HDA PMID:12938931
- ftsh9: located in, HDA PMID:20061580
- FtsHi1: located in, HDA PMID:20061580; IDA PMID:22900897; IDA PMID:30309901
- FUG1: located in, HDA PMID:12938931
- FYD: located in, HDA PMID:12938931
- GAMMA-TIP: located in, HDA PMID:12766230
- GAPA: located in, HDA PMID:20061580
- GAPA-2: located in, HDA PMID:12766230; HDA PMID:20061580
- GAPB: located in, HDA PMID:12766230; HDA PMID:12938931; HDA PMID:20061580
- GDC1: is active in, IBA | located in, IDA PMID:21505433; IEA
- GH3.9 (putative indole-3-acetic acid-amido synthetase GH3.9): located in, HDA PMID:12938931
- GLDP1: located in, HDA PMID:12938931
- GLDP2: located in, HDA PMID:12938931
- GLU1: located in, HDA PMID:12938931
- GLU2: located in, HDA PMID:12938931
- GLX1: located in, HDA PMID:12938931
- GLY1: located in, HDA PMID:20061580
- GPX1: located in, HDA PMID:12766230; HDA PMID:12938931
- GRF8: located in, HDA PMID:12938931
- GS2: located in, HDA PMID:12938931
- GSA1: located in, HDA PMID:12938931
- GSA2: located in, HDA PMID:12938931
- GSR2: located in, HDA PMID:12938931
- GSTF8: located in, HDA PMID:12938931
- HBP5: located in, HDA PMID:20061580
- HCF106 (Bacterial sec-independent translocation protein mttA/Hcf106): located in, HDA PMID:20061580
- HCF107: located in, IDA PMID:15918885
- HCF136: located in, HDA PMID:20061580
- HCF173: located in, HDA PMID:12938931
- HDA6: located in, HDA PMID:12938931
- HDS: located in, HDA PMID:12938931
- HEMC: located in, HDA PMID:12938931
- HEME2: located in, HDA PMID:12938931
- HEMG2: located in, HDA PMID:12938931; HDA PMID:20061580
- HMA1: located in, HDA PMID:12766230; IDA PMID:16282320; IDA PMID:19207208; HDA PMID:20061580
- HOL3: located in, HDA PMID:12938931
- HPL1: located in, HDA PMID:12938931
- HSP101: located in, HDA PMID:20061580
- HSP60-2: located in, HDA PMID:20061580
- HSP93-III: is active in, IBA | located in, HDA PMID:12938931; HDA PMID:20061580
- HST: is active in, IBA | located in, IDA PMID:17569077
- IMD2 (isopropylmalate dehydrogenase 2): located in, HDA PMID:12938931
- IMS1: located in, HDA PMID:12938931
- iqd32 (IQ-domain 32): located in, HDA PMID:12938931
- IREG3: located in, IDA PMID:19675150; IEA
- KAC1: located in, HDA PMID:12938931
- KASI: located in, HDA PMID:12938931
- KEA1: located in, HDA PMID:12766230; HDA PMID:12938931; HDA PMID:20061580
- KEA2: located in, HDA PMID:12938931; HDA PMID:20061580
- LACS8: located in, HDA PMID:20061580
- LACS9: located in, HDA PMID:12766230; HDA PMID:12938931; HDA PMID:20061580; IEA
- LCD1: located in, HDA PMID:20061580
- LHB1B1: located in, HDA PMID:12766230; HDA PMID:12938931
- LHCA1: located in, HDA PMID:12766230
- LHCA4: located in, HDA PMID:12766230
- LHCB2.1 (photosystem II light harvesting complex protein 2.1): located in, HDA PMID:12766230
- LHCB2.2: located in, HDA PMID:12766230
- LHCB2.3: located in, HDA PMID:12766230
- LHCB4.2: located in, HDA PMID:12938931
- LHCB6: located in, HDA PMID:12766230
- LOX2: located in, HDA PMID:12938931
- LPD1: located in, HDA PMID:12938931; HDA PMID:20061580
- LrgB: is active in, IBA | located in, HDA PMID:12766230; HDA PMID:12938931; HDA PMID:20061580; IDA PMID:23382251
- LTA2: located in, HDA PMID:12938931; HDA PMID:20061580
- LUT1: located in, HDA PMID:12938931; HDA PMID:20061580
- MCD1: located in, HDA PMID:12766230; HDA PMID:20061580; IDA PMID:29967285
- MDAR4 (monodehydroascorbate reductase 4): located in, HDA PMID:12938931
- MDH: located in, HDA PMID:12766230
- Mfl1: located in, HDA PMID:20061580
- MGD1: is active in, IBA | located in, IMP PMID:11553816; HDA PMID:12766230; HDA PMID:12938931; HDA PMID:20061580
- MGT10: is active in, IBA | located in, HDA PMID:12938931; HDA PMID:20061580; IDA PMID:28989088
- MIND: located in, HDA PMID:20061580
- MOD1: located in, HDA PMID:12938931
- MORF9: located in, HDA PMID:12938931
- MS2: located in, HDA PMID:12938931
- NdhN: located in, HDA PMID:12938931
- NDPK2 (nucleoside diphosphate kinase 2): located in, HDA PMID:12938931
- NHD1: is active in, IBA | located in, IDA PMID:24617758; IEA
- NTRB: located in, HDA PMID:12938931
- NTT1: located in, HDA PMID:12938931; HDA PMID:20061580
- OASB: located in, HDA PMID:12938931
- OEP16-1: located in, HDA PMID:12766230; HDA PMID:12938931; HDA PMID:20061580
- OEP37: located in, HDA PMID:12766230; HDA PMID:12938931; HDA PMID:20061580
- OEP6: located in, HDA PMID:12766230; HDA PMID:12938931; HDA PMID:20061580
- OEP80: located in, HDA PMID:12938931; IDA PMID:15255865; HDA PMID:20061580
- PAA1: located in, IDA PMID:15772282; HDA PMID:20061580
- PAP2: located in, IDA PMID:22751362; IEA
- PCB2: located in, HDA PMID:12938931; HDA PMID:20061580
- PDE320 (pigment defective 320): is active in, IBA | located in, HDA PMID:20061580; IDA PMID:22269056
- PDE329: located in, HDA PMID:20061580
- PDE334: located in, HDA PMID:12938931; HDA PMID:20061580
- PDH-E1 ALPHA: located in, HDA PMID:12938931; HDA PMID:20061580
- PDH-E1 BETA: located in, HDA PMID:12766230; HDA PMID:20061580
- PDS3: located in, HDA PMID:12938931; HDA PMID:20061580
- PEN2: located in, HDA PMID:12938931
- PEN3: located in, HDA PMID:12938931
- PETC (photosynthetic electron transfer C): located in, HDA PMID:12766230
- PGI1: located in, HDA PMID:12938931
- PGK1: located in, HDA PMID:12766230
- PGLCT: located in, HDA PMID:12766230; HDA PMID:12938931; HDA PMID:20061580
- PGM: located in, HDA PMID:12938931
- PGP1: located in, HDA PMID:12766230; HDA PMID:20061580
- PGPS2: located in, HDA PMID:12766230
- PGY2: located in, HDA PMID:12938931
- PHB3: located in, IDA PMID:29438088
- PHT2;1: located in, IDA PMID:12172020; HDA PMID:12766230; HDA PMID:12938931; HDA PMID:20061580
- PIP1A: located in, HDA PMID:12766230
- PLDALPHA2: located in, HDA PMID:12938931
- PMDH2: located in, HDA PMID:12766230
- PMSR4: located in, HDA PMID:20061580
- POR C: located in, HDA PMID:12938931; HDA PMID:20061580
- PORA: located in, HDA PMID:20061580
- PORB: located in, HDA PMID:12766230; HDA PMID:12938931; HDA PMID:20061580
- PPa6: located in, HDA PMID:12938931
- PPOX: located in, HDA PMID:12938931; HDA PMID:20061580
- PPR596: located in, HDA PMID:12938931
- PREP1: located in, HDA PMID:12938931
- PRK: located in, HDA PMID:12938931
- PRPL11: located in, HDA PMID:12938931
- PRPL28: located in, HDA PMID:20061580
- PRPS20: located in, HDA PMID:20061580
- PRXQ: located in, HDA PMID:12938931; HDA PMID:20061580
- psaA: located in, HDA PMID:20061580
- psaB: located in, HDA PMID:20061580
- PSAD-1: located in, HDA PMID:20061580
- PSAD-2: located in, HDA PMID:12938931; HDA PMID:20061580
- PSAE-1: located in, HDA PMID:20061580
- PSAE-2: located in, HDA PMID:20061580
- PSAF: located in, HDA PMID:12938931; HDA PMID:20061580
- PSAG: located in, HDA PMID:12766230; HDA PMID:12938931
- PSAL: located in, HDA PMID:12766230
- PSB29: located in, HDA PMID:12938931; HDA PMID:20061580
- PSBP-1: located in, HDA PMID:12938931
- PSI-P: located in, HDA PMID:12938931; ISS PMID:12883043
- PSRP2: located in, HDA PMID:12938931
- PSRP4: located in, HDA PMID:20061580
- PSRP5: located in, HDA PMID:12938931
- PTAC16: located in, HDA PMID:12938931; HDA PMID:20061580
- PTAC4 (plastid transcriptionally active 4): located in, HDA PMID:12766230; HDA PMID:12938931; HDA PMID:20061580
- PTAC5: located in, HDA PMID:12938931; HDA PMID:20061580
- PTM: located in, HDA PMID:12938931
- PWD: located in, HDA PMID:12938931
- RABE1b (RAB GTPase homolog E1B): located in, HDA PMID:12766230; HDA PMID:12938931
- rbcL: located in, HDA PMID:12766230; HDA PMID:20061580
- RBCS1A: located in, HDA PMID:12766230; HDA PMID:12938931; HDA PMID:20061580
- RBCS1B: located in, HDA PMID:12766230; HDA PMID:12938931; HDA PMID:20061580
- RBCS2B: located in, HDA PMID:12938931
- RBCS3B: located in, HDA PMID:20061580
- RBP31: located in, HDA PMID:12938931; HDA PMID:20061580
- RCA: located in, HDA PMID:12766230; HDA PMID:12938931
- RCP1: is active in, IBA | located in, HDA PMID:12766230; IDA PMID:14704427
- RER1: located in, HDA PMID:12766230; HDA PMID:20061580
- ROC4: located in, HDA PMID:12938931; HDA PMID:20061580
- RPE: located in, HDA PMID:12938931
- RPL10B: located in, HDA PMID:12938931
- RPL12-A: located in, HDA PMID:20061580
- RPL15: located in, HDA PMID:20061580
- rpl16: located in, HDA PMID:20061580
- rpl2: located in, HDA PMID:20061580
- rpl20: located in, HDA PMID:20061580
- RPL21C: located in, HDA PMID:12938931; HDA PMID:20061580
- rpl22: located in, HDA PMID:20061580
- rpl23: located in, HDA PMID:20061580
- RPL24: located in, HDA PMID:20061580
- RPL27: located in, HDA PMID:20061580
- rpl36: located in, HDA PMID:20061580
- RPL9: located in, HDA PMID:20061580
- RPN12a: located in, HDA PMID:12766230
- rps14: located in, HDA PMID:20061580
- RPS17: located in, HDA PMID:12938931
- rps18: located in, HDA PMID:12766230; HDA PMID:20061580
- rps19: located in, HDA PMID:20061580
- rps3: located in, HDA PMID:20061580
- rps8: located in, HDA PMID:20061580
- RPS9: located in, HDA PMID:12938931; HDA PMID:20061580
- RUS1: located in, HDA PMID:20061580
- RUS2: located in, HDA PMID:12766230
- SAMC1: located in, HDA PMID:12766230; HDA PMID:20061580
- SAMTL: located in, HDA PMID:12766230; HDA PMID:20061580
- SBPASE: located in, HDA PMID:12938931
- SCO1: located in, HDA PMID:12938931
- SECA2: located in, HDA PMID:20061580
- SEX1 (Pyruvate phosphate dikinase, PEP/pyruvate binding domain-containing protein): located in, HDA PMID:12938931
- SFR2: located in, HDA PMID:12766230; HDA PMID:12938931; IDA PMID:18466306; HDA PMID:20061580
- SHS1: located in, HDA PMID:20061580
- SIR (sulfite reductase): located in, HDA PMID:12938931
- SMO2-1 (sterol 4-alpha-methyl-oxidase 2-1): located in, HDA PMID:12938931
- SOS1: located in, HDA PMID:12938931
- SPD1: located in, IDA PMID:21045120; IEA
- SPL2: located in, IDA PMID:23118188
- SPPA: located in, HDA PMID:20061580
- SQD2: located in, HDA PMID:12938931; HDA PMID:20061580
- SSR16: located in, HDA PMID:12938931
- SULA: located in, HDA PMID:12938931; HDA PMID:20061580
- TAAC: is active in, IDA PMID:23085732 | located in, HDA PMID:12766230; HDA PMID:20061580; IEA
- TAG1: is active in, IBA | located in, IDA PMID:12177474
- THI1: located in, HDA PMID:12938931
- THM1: located in, HDA PMID:20061580
- TIC110: located in, HDA PMID:12766230; HDA PMID:12938931; HDA PMID:20061580
- Tic20-II: located in, HDA PMID:12766230; HDA PMID:12938931; HDA PMID:20061580
- TIC21: located in, HDA PMID:12938931; IDA PMID:17337631; HDA PMID:20061580
- Tic22-IV: located in, HDA PMID:12766230; HDA PMID:12938931; HDA PMID:20061580
- Tic32-IVa: located in, HDA PMID:12766230; HDA PMID:20061580
- TIC40: located in, HDA PMID:12766230; HDA PMID:12938931; HDA PMID:20061580
- TIC55-II: located in, HDA PMID:12766230; HDA PMID:12938931; HDA PMID:20061580
- Tic62: located in, HDA PMID:12938931; HDA PMID:20061580
- TIL: located in, IDA PMID:24028869
- TIM: located in, HDA PMID:12938931
- TOC159: located in, HDA PMID:12766230; HDA PMID:12938931; HDA PMID:20061580
- TOC33: located in, HDA PMID:12766230; HDA PMID:12938931; HDA PMID:20061580
- TOC34: located in, HDA PMID:12766230; HDA PMID:12938931; HDA PMID:20061580
- TOC64-III: located in, HDA PMID:20061580
- TOC75-III: located in, HDA PMID:12766230; HDA PMID:12938931; HDA PMID:20061580
- TPX2: located in, HDA PMID:12938931
- TROL: located in, HDA PMID:12938931; IEA
- TRP1: located in, HDA PMID:12938931
- TRX-M4: located in, HDA PMID:12938931; HDA PMID:20061580
- TSB2: located in, HDA PMID:20061580
- VAB2: located in, HDA PMID:12766230; HDA PMID:12938931; HDA PMID:20061580
- VAR1 (FtsH extracellular protease family): located in, HDA PMID:12938931; HDA PMID:20061580
- VAR2: located in, HDA PMID:12938931
- VDAC1: located in, HDA PMID:12938931
- VDAC2: located in, HDA PMID:12938931
- VDAC3: located in, HDA PMID:12938931
- VHA-A: located in, HDA PMID:12766230; HDA PMID:12938931
- VHA-A3: located in, HDA PMID:20061580
- VTE1: located in, HDA PMID:20061580
- WRKY19 (protein kinase family protein): located in, HDA PMID:12938931
- ycf1: located in, HDA PMID:20061580
- ycf2: located in, HDA PMID:20061580; IDA PMID:30309901
- YLMG1-1: located in, HDA PMID:12938931
- YLMG1-2: located in, HDA PMID:12766230; HDA PMID:20061580
- ZCF61: is active in, IBA | located in, IDA PMID:23118188; IEA
- ZDS: located in, HDA PMID:12938931; HDA PMID:20061580
- ZKT: located in, HDA PMID:12938931; HDA PMID:20061580

Genes annotated directly: is active in, IBA (4):
- AT5G17523 (maltose excess-like protein)
- MGD2 (monogalactosyldiacylglycerol synthase 2)
- MGDC (monogalactosyldiacylglycerol synthase type C)
- NHD2 (Na+/H+ antiporter 2)

Genes annotated directly: located in, IEA (4):
- NCS1 (permease, cytosine/purines, uracil, thiamine, allantoin family protein)
- PLSP1 (plastidic type i signal peptidase 1)
- CCL (CCR-like protein)
- PAP9 (purple acid phosphatase 9)

Further genes annotated to more specific terms (154):
AAE14, ABC4, ACA1, ACHT4, ADS1, AKR2, AKR2B, ARASP, ARC3, ARC5, AT1G02660, AT1G04570, AT1G04945, AT1G05030, AT1G05140, AT1G20816, AT1G33265, AT1G43920, AT1G45170, AT1G50740, AT1G62190, AT1G64150, AT1G67300, AT1G70480, AT1G74130,
AT1G74140, AT2G16800, AT2G20920, AT2G22890, AT2G26240, AT2G29070, AT2G33280, AT2G38330, AT2G40400, AT2G47970, AT3G02690, AT3G08630, AT3G09860, AT3G11070, AT3G15870, AT3G20510, AT3G27110, AT3G44160, AT3G48620, AT3G56140, AT3G57990, AT3G62590, AT4G12490, AT4G13200, AT4G15810,
AT4G35080, AT4G38380, AT4G38930, AT5G05310, AT5G05520, AT5G06130, AT5G09995, AT5G19500, AT5G38510, AT5G61670, ATI1, ATOEP16-2, ATOEP16-4, AZI1, BETA-OHASE 1, BETA-OHASE 2, CAT6, CAT7, CAT9, CB5-A, CDC48, CDS4, cemA, CH1, CHUP1,
CHX23, CLT1, CLT2, CLT3, CRL, CRTISO, CUTA, DGD1, DGD2, DiT2.2, EARLI1, EGY1, EGY2, EGY3, emb2410, EMB269, FAD5, FADA, FC1, FC2, FdC2, FOLK, FRO7, FZL, G4,
GA3, GLR3.4, GPT1, GPT2, GUN4, GUN5, HEMA1, HPT1, KEA3, LPA2, LPP3, LPPepsilon1, LPPepsilon2, LPPgamma, LUT2, MINE1, MSL2, MSL3, NDT1, NPL41, OEP16-3, OEP7, PARC6, PBRP, PDV1,
PDV2, PHT4;2, PHT4;3, PHT4;5, PHYLLO, PnsB5, PPT2, PSY, RBL10, RBL15, RD20, SAMC2, SCY2, SGB1, SULTR4;1, Tic20-I, Tic20-IV, Tic20-V, Tic22-III, TOC120, TOC132, TOC75-I, TOC75-IV, Toc90, TPR7,
TSPO, UFD1, VTE5, Z-ISO

GO term: chloroplast envelope
The double lipid bilayer enclosing the chloroplast and separating its contents from the rest of the cytoplasm; includes the intermembrane space.
Identifier: GO:0009941
Parent terms: is a plastid envelope; part of chloroplast
Child terms with annotated genes: chloroplast membrane (308); chloroplast intermembrane space (6)
